GO term: NURF complex
Species: Gallus gallus
Database: Gene Ontology annotations
Description: An ISWI complex that contains an ATPase subunit of the ISWI family (SNF2L in mammals), a NURF301 homolog (BPTF in humans), and additional subunits, though the composition of these additional subunits varies slightly with species. NURF is involved in regulation of transcription from TRNA polymerase II promoters.
Identifier: GO:0016589
Synonyms: nucleosome remodeling factor complex
Parent terms: is a ISWI-type complex
Aspect: cellular component
Evidence codes: IBA biological aspect of ancestor; IEA electronic annotation

Genes annotated directly (1):
- BPTF (bromodomain PHD finger transcription factor): part of, IEA; IBA

Genes annotated directly: part of, IEA (4):
HMGXB4, RBBP4, RBBP7, SMARCA5
